muscle cell differentiation
Gallus gallus, Gene Ontology annotations

The process in which a relatively unspecialized cell acquires specialized features of a muscle cell.

Identifier: GO:0042692
Parent terms: is a cell differentiation; part of muscle structure development
Child terms with annotated genes: muscle cell fate commitment (9); smooth muscle cell differentiation (11); striated muscle cell differentiation (97); muscle cell development (92)
Aspect: biological process
Evidence codes: IBA biological aspect of ancestor; IEA electronic annotation

Genes annotated directly (1):
- SPEG (SPEG complex locus): involved in, IBA

Genes annotated directly: involved in, IEA (6):
DUSP29, GLMN, HDGFRP2, LOC107049953, MYOD1, MYOG

Further genes annotated to more specific terms (123):
- LMOD2 (leiomodin 2)
- BIN1 (bridging integrator 1)
- MEGF10 (multiple EGF like domains 10)
- MYF5 (myogenic factor 5)
- EXFABP (extracellular fatty acid-binding protein)
- ADAMTS5 (ADAM metallopeptidase with thrombospondin type 1 motif 5)
- ANKRD1 (ankyrin repeat domain 1)
- A0A8V0Y055
- KRT24 (keratin 24)
- CFLAR (CASP8 and FADD like apoptosis regulator)
- CASQ2 (calsequestrin 2)
- IGFN1 (immunoglobulin-like and fibronectin type III domain containing 1)
- IGF1 (insulin like growth factor 1)
- ISL1 (ISL LIM homeobox 1)
- DMD (dystrophin)
- WDR1 (WD repeat domain 1)
- PDGFRB (platelet derived growth factor receptor beta)
- NEURL2 (neuralized E3 ubiquitin protein ligase 2)
- PROX1 (prospero homeobox 1)
- BMP10 (bone morphogenetic protein 10)
- ASB2 (ankyrin repeat and SOCS box containing 2)
- ACTN4 (actinin, alpha 4)
- ATVR1 (serine/threonine-protein kinase receptor)
- MYOZ2 (myozenin 2)
- ADAMTS15 (ADAM metallopeptidase with thrombospondin type 1 motif, 15)
- A0A8V0Z7X1
- NRAP (nebulin-related anchoring protein)
- DOCK2B (dedicator of cytokinesis protein 2B)
- MYOCD (myocardin)
- MEF2C (myocyte enhancer factor 2C)
- DAG1 (dystroglycan 1)
- CSRP3 (cysteine and glycine rich protein 3)
- MYORG (myogenesis regulating glycosidase)
- MYBPHL (myosin binding protein H like)
- ALPK3 (alpha kinase 3)
- MYOZ1 (myozenin 1)
- MYF6 (myogenic factor 6)
- KRT8 (keratin 8)
- NOTCH1 (notch 1)
- ITGB1 (integrin subunit beta 1)
- TBX3 (T-box transcription factor 3)
- MYOM1 (myomesin 1)
- TNNT2 (troponin T2, cardiac type)
- MYL9 (myosin, light chain 9, regulatory)
- TMEM182 (transmembrane protein 182)
- CNTNAP1 (contactin associated protein 1)
- EDNRB (endothelin receptor type B)
- FHOD3 (formin homology 2 domain containing 3)
- CSRP1 (cysteine and glycine rich protein 1)
- GREM1 (gremlin 1, DAN family BMP antagonist)
- LOC107050773 (uncharacterized LOC107050773)
- A0A8V1A7R6
- ITGA8 (integrin subunit alpha 8)
- MKL1 (megakaryoblastic leukemia (translocation) 1)
- SELENON (selenoprotein N)
- BMPR1A (bone morphogenetic protein receptor type 1A)
- TMEM8C (transmembrane protein 8C)
- BMP4 (bone morphogenetic protein 4)
- TMOD1 (tropomodulin 1)
- MYH11 (myosin, heavy chain 11, smooth muscle)
- FHL2 (four and a half LIM domains 2)
- SCUBE1 (signal peptide, CUB domain and EGF like domain containing 1)
- PRICKLE1 (prickle planar cell polarity protein 1)
- BVES (blood vessel epicardial substance)
- MYPN (myopalladin)
- GATA6 (GATA binding protein 6)
- SIX5 (SIX homeobox 5)
- P29616
- PGM5 (phosphoglucomutase 5)
- LMOD3 (leiomodin 3)
- NTN3 (netrin 1)
- OBSCN (obscurin, cytoskeletal calmodulin and titin-interacting RhoGEF)
- TNNT3 (troponin T3, fast skeletal type)
- MYOM2 (myomesin 2)
- BMP2 (bone morphogenetic protein 2)
- MYLK3 (myosin light chain kinase 3)
- MYORGL (myogenesis regulating glycosidase like)
- MYLK (myosin light chain kinase)
- ACTA1 (actin alpha 1, skeletal muscle)
- TBX18 (T-box transcription factor 18)
- MKL2 (MKL1/myocardin like 2)
- QKI (QKI, KH domain containing RNA binding)
- P02610
- LOC101750972 (dystroglycan-like)
- ACTN1 (actinin, alpha 1)
- CAPN3 (calpain 3)
- SDC1 (syndecan 1)
- MYL6 (myosin, light chain 6, alkali, smooth muscle and non-muscle)
- FLII (FLII, actin remodeling protein)
- CD81 (CD81 molecule)
- DOCK2 (dedicator of cytokinesis 2)
- ACTN2 (actinin alpha 2)
- SORT1 (sortilin 1)
- LMOD1 (leiomodin 1)
- KLHL40 (kelch like family member 40)
- KDM1A (lysine demethylase 1A)
- MAML1 (mastermind like transcriptional coactivator 1)
- MYBPC2 (myosin binding protein C, fast type)
- A0A8V0ZUU8
- MYOM3 (myomesin 3)
- ADGRB3 (adhesion G protein-coupled receptor B3)
- MEF2A (myocyte enhancer factor 2A)
- A0A8V0ZHG0
- TBX5 (T-box 5)
- MYL2 (myosin, light chain 2, regulatory, cardiac, slow)
- SCUBE3 (signal peptide, CUB domain and EGF like domain containing 3)
- DOCK5 (dedicator of cytokinesis 5)
- POPDC2 (popeye domain containing 2)
- TCAP (titin-cap)
- SIK1 (salt inducible kinase 1)
- A0A8V0YA44
- CD9 (CD9 molecule)
- AMBRA1 (autophagy and beclin 1 regulator 1)
- SCUBE2 (signal peptide, CUB domain and EGF like domain containing 2)
- ALPK2 (alpha kinase 2)
- BBS5 (Bardet-Biedl syndrome 5)
- HES1 (hes family bHLH transcription factor 1)
- MYBPC3 (myosin binding protein C3)
- DYSF (dysferlin)
- NEB (nebulin)
- TMOD2 (tropomodulin 2)
- NEBL (nebulette)
- NKX2-5 (NK2 homeobox 5)
